# GO0000975 regulatory region dna binding

Organism: Mus musculus
Source: miEAA, miRWalk GO mature

microRNAs (12):
mmu-miR-22-3p, mmu-miR-126a-5p, mmu-miR-196a-5p, mmu-miR-122-5p, mmu-miR-126a-3p, mmu-miR-199a-3p, mmu-miR-18a-5p, mmu-miR-30c-5p, mmu-miR-181a-5p, mmu-miR-27a-3p, mmu-miR-9-5p, mmu-miR-27b-3p
